Hernia
Homo sapiens, Enrichr library DisGeNET

Set type: genes associated with a disease
Resource: https://www.disgenet.org

Genes (41):
- COL1A2 (collagen type I alpha 2 chain)
- MYH7 (myosin heavy chain 7)
- IDUA (alpha-L-iduronidase)
- OPRM1 (opioid receptor mu 1)
- FKBP14 (FKBP prolyl isomerase 14)
- THBS2 (thrombospondin 2)
- PIK3CA (phosphatidylinositol-4,5-bisphosphate 3-kinase catalytic subunit alpha)
- GAST (gastrin)
- ACAN (aggrecan)
- ALDH18A1 (aldehyde dehydrogenase 18 family member A1)
- TNF (tumor necrosis factor)
- IL1B (interleukin 1 beta)
- IL1A (interleukin 1 alpha)
- FLNA (filamin A)
- GNPTAB (N-acetylglucosamine-1-phosphate transferase subunits alpha and beta)
- LRTM1 (leucine rich repeat transmembrane protein 1)
- TNFRSF1B (TNF receptor superfamily member 1B)
- KIAA1217 (KIAA1217)
- TIMP3 (TIMP metallopeptidase inhibitor 3)
- IL6 (interleukin 6)
- MMP2 (matrix metallopeptidase 2)
- INS (insulin)
- IFNG (interferon gamma)
- PAGR1 (PAXIP1 associated glutamate rich protein 1)
- MMP1 (matrix metallopeptidase 1)
- ELN (elastin)
- CHST3 (carbohydrate sulfotransferase 3)
- TMCO1 (transmembrane and coiled-coil domains 1)
- AMHR2 (anti-Mullerian hormone receptor type 2)
- VDR (vitamin D receptor)
- SLIT3 (slit guidance ligand 3)
- AMH (anti-Mullerian hormone)
- SMAD3 (SMAD family member 3)
- COMT (catechol-O-methyltransferase)
- COL11A1 (collagen type XI alpha 1 chain)
- HGSNAT (heparan-alpha-glucosaminide N-acetyltransferase)
- RAG2 (recombination activating 2)
- NEU1 (neuraminidase 1)
- GALNS (galactosamine (N-acetyl)-6-sulfatase)
- FUCA1 (alpha-L-fucosidase 1)
- AGA (aspartylglucosaminidase)
